# regulation of seedling development

Organism: Arabidopsis thaliana
Source: Gene Ontology annotations
Aspect: biological process
Evidence codes: IEA electronic annotation; IMP mutant phenotype

Any process that modulates the frequency, rate or extent of seedling development.

Genes annotated directly (13):
- JMJD5 (2-oxoglutarate (2OG) and Fe(II)-dependent oxygenase superfamily protein): acts upstream of or within, IMP PMID:30859592
- KEA2 (K+ efflux antiporter 2): acts upstream of or within, IMP PMID:35193734 | involved in, IEA
- AT2G46690 (SAUR-like auxin-responsive protein family): involved in, IMP
- PXMT1 (S-adenosyl-L-methionine-dependent methyltransferases superfamily protein): involved in, IMP PMID:26768601
- ETR1 (Signal transduction histidine kinase, hybrid-type, ethylene sensor): acts upstream of or within, IMP PMID:22467798
- AT5G65300 (uncharacterized protein): involved in, IMP PMID:33281837
- AT3G45880 (2-oxoglutarate (2OG) and Fe(II)-dependent oxygenase superfamily protein): acts upstream of or within, IMP PMID:30859592
- ACBP1 (acyl-CoA binding protein 1): acts upstream of or within, IMP PMID:23448237
- SMP2 (Pre-mRNA splicing Prp18-interacting factor): involved in, IMP (happens during response to light stimulus) PMID:35222493
- AT1G18740 (ROH1, putative (DUF793)): acts upstream of or within negative effect, IMP PMID:32664862
- KEA1 (K+ efflux antiporter 1): acts upstream of or within, IMP PMID:35193734 | involved in, IEA
- TTL: acts upstream of or within negative effect, IMP PMID:15319482; IMP PMID:32664862
- PSRP2 (RNA-binding (RRM/RBD/RNP motifs) family protein): involved in, IMP PMID:24220572

Further genes annotated to more specific terms (101):
AT4G34220, TAP46, PHYB, LEP, MAPKKK21, HSC70-1, ATE1, A/N-InvC, bHLH34, NF-YC4, NSI, AT3G58820, UGT71C5, HK2, MAPKKK20, UNE10, AT5G13200, PIL5, AT4G20350, PME3, SNRK2.3, AT5G01780, HSP81-2, ATML1, ELIP1,
PELPK1, HK3, E12A11, PUB18, MAPKKK19, AT2G15300, HAI2, AAE3, AT1G23250, ERDL6, DSEL, VDAC3, NF-YC3, AT3G55680, BRIZ1, AT1G11780, EDL3, ABCD1, AT3G27490, HDA9, NF-YC9, RPN10, ACO2, GNC, MAX2,
BRIZ2, DRT111, NAC6, AT2G43230, PRT6, ADAP, AT5G06550, MCT1, ERD10, PDF2, AT1G55660, IMB1, AT4G28300, ELIP2, AT3G59000, AT4G35160, AT5G47550, ARP1, WOL, PUB19, GAI, AT5G63080, AT3G16740, LIP1, RGL2,
ATE2, FHY1, CGA1, IDD1, AT1G36060, TAG1, AT5G11310, SGT1B, ARIA, SAUR36, DAG2, AT2G23070, AT2G47790, AT3G02860, AT3G03030, TCP14, SNRK2.2, UGT74F2, RGA1, PMI1, ABI5, PMEI5, AT1G22190, SOM, KCO1,
SPT

Identifier: GO:1900140
Parent terms: is a regulation of post-embryonic development
Regulates: regulates seedling development
Child terms with annotated genes: regulation of seed germination (104)
